Organism: Homo sapiens
Source: Enrichr library Azimuth 2023
Set type: marker genes of a cell type
Resource: https://azimuth.hubmapconsortium.org/

Genes (9):
- CYP11A1 (cytochrome P450 family 11 subfamily A member 1)
- CYP17A1 (cytochrome P450 family 17 subfamily A member 1)
- DHCR24 (24-dehydrocholesterol reductase)
- DLK1 (delta like non-canonical Notch ligand 1)
- FDX1 (ferredoxin 1)
- LDLR (low density lipoprotein receptor)
- RBM47 (RNA binding motif protein 47)
- SCARB1 (scavenger receptor class B member 1)
- SH3BP5 (SH3 domain binding protein 5)

Gene set: Fetal Development-L2-Adrenal-Adrenocortical Cells
